Gene set: Exogenous lipoid pneumonia
Species: Homo sapiens
Database: Enrichr library Rare Diseases GeneRIF Gene Lists
Set type: genes associated with a disease
Resource: https://www.ncbi.nlm.nih.gov/gene/about-generif

Genes (21):
ABCA1, ABCA3, ABCG1, ACADS, APOA1, ATP8B1, C4BPB, CD209, IL10, LTB4R2, NR1H2, NR1H3, P2RY12, PLA2G10, PROZ, SAA1, SFTPA1, TLR1, TLR2, TLR6, TLR9
